# autosomal recessive osteopetrosis 1

Organism: Mus musculus
Source: Rat Genome Database disease ontology annotations
Evidence codes: IAGP association of genotype and phenotype; ISO sequence orthology

An osteopetrosis characterized by autosomal recessive inheritance that has material basis in homozygous or compound heterozygous mutation in the TCIRG1 gene on chromosome 11q13.2.

Genes annotated directly (3):
- Ccdc154 (coiled-coil domain containing 154): IAGP from MouseDO
- Plekhm1 (pleckstrin homology and RUN domain containing M1): ISO from ClinVar PMID:35342016
- Tcirg1 (T cell, immune regulator 1, ATPase, H+ transporting, lysosomal V0 protein A3): IAGP from MouseDO; ISO from CTD; ISO from OMIM; 2 more

Identifier: DOID:0110942
Synonyms: Albers-Schonberg Disease, Autosomal Recessive; infantile malignant osteopetrosis 1; Marble Bones, Autosomal Recessive; OPTB1; TCIRG1-RELATED CONDITION; TCIRG1-RELATED DISORDERS
Parent terms: is a autosomal recessive disease; is a osteopetrosis
